Compound: CSC
Species: Homo sapiens
Database: Probes & Drugs

Targets (12):
- ALDH1A1 (aldehyde dehydrogenase 1 family member A1): biochemical pActivity 5.58
- ADORA3 (adenosine A3 receptor): antagonist; biochemical pActivity 5.0
- AHR (aryl hydrocarbon receptor): cellular pActivity 5.48
- PMP22 (peripheral myelin protein 22): biochemical pActivity 4.02
- MAOB (monoamine oxidase B): biochemical pActivity 7.04; cellular pActivity 7.74
- ADORA1 (adenosine A1 receptor): antagonist; biochemical pActivity 4.55
- ADORA2B (adenosine A2b receptor): antagonist; biochemical pActivity 5.09; cellular pActivity 5.09
- KDM4E (lysine demethylase 4E): biochemical pActivity 4.95
- BLM (BLM RecQ like helicase): biochemical pActivity 4.85
- HPGD (15-hydroxyprostaglandin dehydrogenase): biochemical pActivity 5.85
- GLA (galactosidase alpha): biochemical pActivity 5.32
- ADORA2A (adenosine A2a receptor): antagonist; biochemical pActivity 7.44; cellular pActivity 7.06
